Curated Gene Ontology annotations of one organism
Evidence codes: EXP inferred from experiment

tropine dehydrogenase activity (molecular function, GO:0050356)
- TR (Tropinone reductase): enables, EXP PMID:18221363

tropinone reductase activity (molecular function, GO:0050358)
- TR: enables, EXP PMID:18221363

Organism: Cochlearia officinalis
